Relations of Homo sapiens ME3 in MSigDB transcription factor motif sets, through Pathway Commons

ME3 has its expression controlled by CEBPB; CEBPD; CUX1; ESRRA; IRF2; SP1; TCF3.